GO term: positive regulation of Atg1/ULK1 kinase complex assembly
Species: Aspergillus nidulans FGSC A4
Database: Gene Ontology annotations
Description: Any process that activates or increases the frequency, rate or extent of Atg1/ULK1 kinase complex assembly.
Identifier: GO:1905866
Synonyms: positive regulation of ATG1 kinase complex assembly; positive regulation of ATG1 kinase complex formation; positive regulation of ATG1-ATG13 complex assembly; positive regulation of ATG1-ATG13 complex formation; positive regulation of ATG1/ULK1 kinase complex formation; positive regulation of ATG1/ULK1 signaling complex assembly
Parent terms: is a positive regulation of protein-containing complex assembly; is a regulation of Atg1/ULK1 kinase complex assembly
Regulates: positively regulates Atg1/ULK1 kinase complex assembly
Aspect: biological process
Evidence codes: IEA electronic annotation

Genes annotated directly (1):
- kin28 (TFIIH complex serine/threonine-protein kinase subunit KIN28): involved in, IEA
